Cell type: GABAergic neuron, Lateral hypothalamus
Species: Mus musculus
Database: CellMarker 2.0
Cell Ontology: CL:0000617
Papers: Lateral hypothalamic neuronal ensembles regulate pre-sleep nest-building behavior. Current biology : CB 2022 (PMID 35051354)
Tissue: Lateral hypothalamus
Condition: normal

Marker genes (1):
- Gad2 (glutamic acid decarboxylase 2): reported as GAD65; experiment (PMID 35051354)
